AIM2 (Saccharomyces cerevisiae): relations recorded in curated interaction databases

AIM2 interacts with CCR4 (BioGRID) [PMID 29158339]; SSA1 (IntAct) [PMID 19536198].